rickets
Saccharomyces cerevisiae S288C, Alliance of Genome Resources disease annotations

A bone remodeling disease that has material basis in impaired mineralization or calcification of bones before epiphyseal closure due to deficiency or impaired metabolism of vitamin D, phosphorus or calcium which results in softening and deformity located in bone.

Identifier: DOID:10609
Synonyms: active rickets; rachitis; vitamin D hydroxylation-deficient rickets
Parent terms: is a bone remodeling disease; is a calcium metabolism disease; is a Metabolic Bone Diseases; is a Vitamin D Deficiency
Child terms with annotated genes: osteomalacia (1); Hypophosphatemic Rickets (1)
Evidence codes: ISS sequence or structural similarity

Associated genes (1):
- PHO8 (alkaline phosphatase PHO8): implicated, ISS based on ALPL (Hsa) PMID:25860149

Further genes annotated to more specific terms (1):
GEF1
